# Invariant natural killer T (iNKT)17 cell, Thymus

Organism: Mus musculus
Source: CellMarker 2.0
Tissue: Thymus
Condition: normal

Marker genes (3):
- Tmem176a (transmembrane protein 176A): experiment (PMID 33288744)
- Sdc1 (syndecan 1): experiment (PMID 33288744)
- ll17re: experiment (PMID 33288744)

Papers: Thymic iNKT single cell analyses unmask the common developmental program of mouse innate T cells. Nature communications 2020 (PMID 33288744)
